Organism: Homo sapiens
Source: miEAA, GO Annotations indirect mature

microRNAs (77):
hsa-miR-1-3p, hsa-miR-1233-3p, hsa-miR-1249-5p, hsa-miR-1275, hsa-miR-1287-5p, hsa-miR-1292-5p, hsa-miR-149-5p, hsa-miR-151a-5p, hsa-miR-151b, hsa-miR-186-3p, hsa-miR-1914-3p, hsa-miR-222-3p, hsa-miR-2278, hsa-miR-23b-3p, hsa-miR-2467-3p, hsa-miR-26b-5p, hsa-miR-298, hsa-miR-3127-5p, hsa-miR-3131, hsa-miR-3135b, hsa-miR-328-5p, hsa-miR-34a-5p, hsa-miR-3605-5p, hsa-miR-361-3p, hsa-miR-3616-5p,
hsa-miR-3918, hsa-miR-4271, hsa-miR-4278, hsa-miR-4447, hsa-miR-4468, hsa-miR-4471, hsa-miR-4472, hsa-miR-4525, hsa-miR-4651, hsa-miR-4665-5p, hsa-miR-4687-5p, hsa-miR-4723-5p, hsa-miR-4725-3p, hsa-miR-4795-5p, hsa-miR-484, hsa-miR-5010-5p, hsa-miR-505-5p, hsa-miR-5194, hsa-miR-541-3p, hsa-miR-5698, hsa-miR-573, hsa-miR-6077, hsa-miR-608, hsa-miR-611, hsa-miR-625-5p,
hsa-miR-6501-3p, hsa-miR-6515-5p, hsa-miR-654-5p, hsa-miR-6738-5p, hsa-miR-6756-5p, hsa-miR-6766-5p, hsa-miR-6769a-5p, hsa-miR-6769b-5p, hsa-miR-6780b-5p, hsa-miR-6782-5p, hsa-miR-6789-5p, hsa-miR-6795-5p, hsa-miR-6797-5p, hsa-miR-6803-5p, hsa-miR-6824-5p, hsa-miR-6828-5p, hsa-miR-6847-5p, hsa-miR-6870-5p, hsa-miR-6885-5p, hsa-miR-6887-5p, hsa-miR-7109-5p, hsa-miR-7111-5p, hsa-miR-7847-3p, hsa-miR-8059, hsa-miR-8485,
hsa-miR-92a-2-5p, hsa-miR-93-3p

microRNA set: negative regulation of protein targeting to membrane (GO:0090315)
